# interleukin-12 production

Organism: Homo sapiens
Source: miEAA, miRPathDB GO Biological process mature

microRNAs (5):
hsa-miR-21-5p, hsa-miR-22-3p, hsa-miR-146a-5p, hsa-miR-148a-3p, hsa-miR-34a-5p
